Organism: Homo sapiens
Source: GTRD 20.06 (part 7 of 7)
Method: at least one ChIP-seq meta-cluster of the factor in the promoter, -1000 to +100 bp from the transcription start site

Bound genes, continued:
SPAG16, SPAG17, SPAG4, SPAG5, SPAG6, SPAG7, SPAG8, SPAG9, SPARC, SPART, SPART-AS1, SPAST, SPATA1, SPATA13, SPATA17, SPATA18, SPATA2, SPATA20, SPATA24, SPATA2L, SPATA32, SPATA33, SPATA4, SPATA41, SPATA6,
SPATA6L, SPATA7, SPATC1, SPATC1L, SPATS1, SPATS2, SPATS2L, SPC24, SPC25, SPCS1, SPCS2, SPCS3, SPCS3-AS1, SPDEF, SPDL1, SPDYA, SPDYC, SPECC1, SPECC1-DT, SPECC1L, SPECC1L-ADORA2A, SPEF1, SPEF2, SPEG, SPEN,
SPEN-AS1, SPESP1, SPG11, SPG21, SPHK1, SPHK2, SPIB, SPICE1, SPIDR, SPIN1, SPIN2B, SPIN3, SPIN4, SPINDOC, SPINK2, SPINT1, SPINT1-AS1, SPINT2, SPIRE1, SPIRE2, SPMAP2L, SPMIP4, SPMIP6, SPMIP8, SPN,
SPNS1, SPNS2, SPNS3, SPO11, SPOCD1, SPOCK1, SPOCK2, SPOCK3, SPON1, SPON2, SPOP, SPOPL, SPPL2A, SPPL2B, SPPL3, SPR, SPRED1, SPRED2, SPRED3, SPRING1, SPRTN, SPRY1, SPRY2, SPRY4, SPRYD3,
SPRYD4, SPRYD7, SPSB1, SPSB3, SPSB4, SPTAN1, SPTB, SPTBN1, SPTBN4, SPTBN5, SPTLC1, SPTLC2, SPTSSA, SPTSSB, SPTY2D1, SPX, SQLE, SQLE-DT, SQOR, SQSTM1, SRA1, SRBD1, SRC, SRCAP, SRCAP-AS1,
SRCIN1, SRD5A1, SRD5A3, SRD5A3-AS1, SREBF1, SREBF2, SREK1, SREK1IP1, SRF, SRFBP1, SRGAP1, SRGAP2, SRGAP2B, SRGAP2C, SRGAP3, SRI, SRL, SRM, SRMS, SRP14, SRP14-DT, SRP19, SRP54, SRP68, SRP9,
SRPK1, SRPK2, SRPK2P1, SRPK3, SRPRA, SRPRB, SRPX, SRR, SRRD, SRRM1, SRRM2, SRRM2-AS1, SRRM3, SRRM5, SRRT, SRSF1, SRSF10, SRSF11, SRSF12, SRSF2, SRSF3, SRSF4, SRSF5, SRSF6, SRSF7,
SRSF8, SRSF8CP, SRSF9, SRXN1, SS18, SS18L1, SS18L2, SSB, SSBP1, SSBP2, SSBP3, SSBP4, SSC4D, SSH1, SSH2, SSH3, SSNA1, SSPN, SSR1, SSR2, SSR3, SSR4, SSR4P1, SSRP1, SSTR2,
SSTR4, SSU72, SSU72-AS1, SSX2IP, ST13, ST13P17, ST20, ST20-MTHFS, ST3GAL1, ST3GAL2, ST3GAL3, ST3GAL4, ST3GAL5, ST3GAL6, ST6GAL1, ST6GAL2, ST6GALNAC2, ST6GALNAC3, ST6GALNAC4, ST6GALNAC6, ST7-AS1, ST7-OT4, ST7L, ST8SIA1, ST8SIA2,
ST8SIA4, ST8SIA5, ST8SIA5-DT, ST8SIA6, STAB1, STAC, STAC2, STAC3, STAG1, STAG1-DT, STAG2, STAG3, STAG3L3, STAG3L4, STAG3L5P, STAM, STAM-DT, STAM2, STAMBP, STAMBPL1, STAP1, STAP2, STAR, STARD10, STARD13,
STARD13-AS, STARD3, STARD3NL, STARD4, STARD4-AS1, STARD5, STARD6, STARD7, STARD8, STARD9, STAT1, STAT2, STAT3, STAT4-AS1, STAT5A, STAT5B, STAT6, STAU1, STAU2, STC2, STEAP1B-AS1, STEAP2, STEAP2-AS1, STEAP3, STEAP4,
STIL, STIM1, STIM1-AS1, STIM2, STIM2-AS1, STIMATE, STIMATE-MUSTN1, STIP1, STK10, STK11, STK11IP, STK16, STK17B, STK24, STK25, STK26, STK3, STK31, STK32A, STK32B, STK32C, STK33, STK35, STK36, STK38L,
STK39, STK4, STK4-DT, STKLD1, STMN1, STMN3, STMND1, STMP1, STN1, STOM, STOML1, STOML2, STON1, STON1-GTF2A1L, STON2, STOX1, STOX2, STPG1, STPG3, STRA6, STRADA, STRADB, STRAP, STRBP, STRIP2,
STRN, STRN3, STRN4, STT3A, STT3A-AS1, STT3B, STUB1, STUB1-DT, STUM, STX10, STX11, STX12, STX16, STX16-NPEPL1, STX17, STX18, STX18-AS1, STX1A, STX1B, STX2, STX3, STX4, STX5, STX5-DT, STX6,
STX7, STX8, STXBP1, STXBP2, STXBP3, STXBP4, STXBP5, STXBP5-AS1, STXBP5L, STXBP6, STYK1, STYX, STYXL1, SUB1, SUCLA2, SUCLA2-AS1, SUCLG1, SUCLG2, SUCLG2-DT, SUCO, SUDS3, SUFU, SUGCT, SUGP1, SUGP2,
SUGT1, SUGT1-DT, SUGT1P1, SUGT1P3, SUGT1P4-STRA6LP, SUGT1P4-STRA6LP-CCDC180, SULF1, SULF2, SULT1A1, SULT1C4, SULT2B1, SULT4A1, SULT6B1, SUMF2, SUMO1, SUMO2, SUMO2P13, SUMO3, SUN1, SUN2, SUOX, SUPT16H, SUPT20H, SUPT3H, SUPT4H1,
SUPT5H, SUPT6H, SUPT7L, SUPV3L1, SURF1, SURF2, SURF4, SURF6, SUSD1, SUSD3, SUSD4, SUSD5, SUSD6, SUV39H2, SUZ12, SV2A, SV2B, SV2C, SVBP, SVEP1, SVIL, SVIL-AS1, SVIP, SVOP, SVOPL,
SWAP70, SWI5, SWSAP1, SWT1, SYAP1, SYBU, SYCE1, SYCE1L, SYCE2, SYCE3, SYCN, SYCP2, SYDE1, SYDE2, SYF2, SYK, SYMPK, SYN1, SYN2, SYN3, SYNC, SYNCRIP, SYNCRIPP1, SYNDIG1, SYNDIG1L,
SYNE1, SYNE2, SYNE3-AS1, SYNE4, SYNGAP1, SYNGR1, SYNGR2, SYNGR3, SYNGR4, SYNJ1, SYNJ2, SYNJ2BP, SYNJ2BP-COX16, SYNM, SYNPO, SYNPO2, SYNPO2L, SYNRG, SYP, SYPL1, SYPL2, SYS1, SYS1-DBNDD2, SYT1, SYT10,
SYT12, SYT13, SYT14, SYT15, SYT15B, SYT16, SYT17, SYT2, SYT3, SYT5, SYT6, SYT7, SYT8, SYT9, SYT9-AS1, SYTL1, SYTL2, SYTL4, SYVN1, SZRD1, SZT2, TAB1, TAB2, TAC1, TAC3,
TACC1, TACC2, TACC3, TACO1, TACR1, TACR2, TADA2A, TADA2B, TADA3, TAF1, TAF10, TAF11, TAF13, TAF15, TAF1A, TAF1A-AS1, TAF1B, TAF1C, TAF1D, TAF3, TAF4, TAF4B, TAF5L, TAF5LP1, TAF6,
TAF6L, TAF7, TAF7L, TAF8, TAF9, TAF9B, TAFA2, TAFA4, TAFA5, TAFAZZIN, TAGAP, TAGAP-AS1, TAGLN, TAGLN2, TAGLN3, TAL1, TALDO1, TAMALIN, TAMM41, TANC1, TANGO2, TANK, TAOK1, TAOK2, TAP1,
TAP2, TAPBPL, TAPT1, TAPT1-AS1, TARBP1, TARBP2, TARDBP, TARID, TARS1, TARS2, TARS3, TAS1R1, TASOR, TASOR2, TASP1, TAT-AS1, TATDN1, TATDN2, TATDN3, TAX1BP1, TAX1BP1-AS1, TAX1BP3, TBC1D1, TBC1D10A, TBC1D10B,
TBC1D10C, TBC1D12, TBC1D13, TBC1D14, TBC1D15, TBC1D16, TBC1D17, TBC1D19, TBC1D2, TBC1D22A, TBC1D24, TBC1D25, TBC1D2B, TBC1D30, TBC1D31, TBC1D32, TBC1D4, TBC1D5, TBC1D8, TBC1D8-AS1, TBC1D8B, TBC1D9, TBC1D9B, TBCB, TBCC,
TBCCD1, TBCD, TBCEL, TBCK, TBK1, TBKBP1, TBL1X, TBL1XR1, TBL1Y, TBL2, TBL3, TBP, TBPL1, TBPL2, TBR1, TBX1, TBX10, TBX15, TBX18, TBX2, TBX20, TBX21, TBX3, TBX4, TBX5,
TBX6, TBXA2R, TBXAS1, TBXT, TC2N, TCAF1, TCAIM, TCAM1P, TCAP, TCEA1, TCEA2, TCEA3, TCEAL1, TCEAL2, TCEAL3, TCEAL4, TCEAL5, TCEANC, TCEANC2, TCERG1L, TCF12, TCF15, TCF19, TCF20, TCF24,
TCF25, TCF3, TCF4, TCF7, TCF7L1, TCF7L2, TCFL5, TCHP, TCIRG1, TCL1A, TCN2, TCP1, TCP11, TCP11L1, TCP11L2, TCTA, TCTN1, TCTN2, TCTN3, TDG, TDH, TDH-AS1, TDP1, TDP2, TDRD10,
TDRD12, TDRD15, TDRD3, TDRD5, TDRD6, TDRKH, TDRKH-AS1, TDRP, TEAD1, TEAD2, TEAD3, TEAD4, TEC, TECPR1, TECPR2, TECR, TEDC1, TEDC2, TEDC2-AS1, TEF, TEFM, TEKT1, TEKT2, TEKT3, TEKT4,
TEKTL1, TELO2, Telomerase-vert, TEN1, TEN1-CDK3, TENM2, TENM3, TENM4, TENT2, TENT4A, TENT4B, TENT5A, TENT5B, TENT5C, TENT5C-DT, TEP1, TEPSIN, TERC, TERF1, TERF2, TERT, TES, TESC, TESK1, TESMIN,
TESPA1, TET1, TET2, TET3, TEX10, TEX14, TEX14BP, TEX19, TEX2, TEX22, TEX261, TEX264, TEX30, TEX38, TEX54, TEX56P, TEX9, TF, TFAM, TFAP2A, TFAP2C, TFAP2E, TFAP2E-AS1, TFAP4, TFB1M,
TFB2M, TFCP2, TFCP2L1, TFDP1, TFDP2, TFEB, TFF3, TFG, TFIP11, TFIP11-DT, TFPI, TFPI2, TFPT, TFR2, TFRC, TG, TGDS, TGFA, TGFB1, TGFB1I1, TGFB2, TGFB3, TGFBI, TGFBR1, TGFBR3,
TGFBR3L, TGFBRAP1, TGIF1, TGIF2, TGIF2-RAB5IF, TGM1, TGM2, TGOLN2, TGS1, TH, TH2LCRR, THADA, THAP1, THAP10, THAP11, THAP12, THAP12P3, THAP2, THAP3, THAP4, THAP5, THAP6, THAP7, THAP7-AS1, THAP8,
THAP9, THAP9-AS1, THBD, THBS1, THBS2, THBS3, THBS3-AS1, THBS4, THBS4-AS1, THEM4, THEM6, THEMIS2, THNSL1, THNSL2, THOC1, THOC3, THOC5, THOC6, THOC7, THOP1, THRA, THRAP3, THRB, THSD1, THSD4,
THSD7A, THSD7B, THTPA, THUMPD1, THUMPD2, THUMPD3, THUMPD3-AS1, THY1, THYN1, TIA1, TIAL1, TIAM1, TIAM1-AS1, TIAM2, TICAM1, TICAM2, TICRR, TIE1, TIFA, TIGAR, TIGD1, TIGD2, TIGD3, TIGD4, TIGD5,
TIGD6, TIGD7, TIMCC, TIMELESS, TIMM10, TIMM10B, TIMM13, TIMM17A, TIMM17B, TIMM21, TIMM22, TIMM23, TIMM23B, TIMM29, TIMM44, TIMM50, TIMM8A, TIMM8B, TIMM9, TIMMDC1, TIMP1, TIMP2, TINAGL1, TINCR, TINF2,
TIPARP, TIPE1, TIPE3, TIPIN, TIPRL, TIRAP, TJAP1, TJP1, TJP2, TJP3, TK1, TK2, TKFC, TKT, TKTL2, TLCD1, TLCD2, TLCD3A, TLCD3B, TLCD4, TLCD4-RWDD3, TLCD5, TLE1, TLE1-DT, TLE2,
TLE3, TLE4, TLE5, TLE6, TLK1, TLK2, TLL1, TLL2, TLN1, TLN2, TLNRD1, TLR3, TLR4, TLR5, TLR9, TLX1, TLX1NB, TLX2, TLX3, TM2D1, TM2D2, TM2D3, TM4SF19, TM4SF19-AS1, TM6SF1,
TM6SF2, TM7SF2, TM7SF3, TM9SF1, TM9SF2, TM9SF3, TM9SF4, TMA16, TMA7, TMBIM1, TMBIM4, TMBIM6, TMC4, TMC5, TMC6, TMC7, TMC8, TMCC1, TMCC1-DT, TMCC2, TMCC3, TMCO1, TMCO4, TMCO6, TMED1,
TMED10, TMED2, TMED3, TMED4, TMED5, TMED7, TMED7-TICAM2, TMED8, TMED9, TMEFF2, TMEM101, TMEM105, TMEM106A, TMEM106B, TMEM106C, TMEM107, TMEM108, TMEM109, TMEM109-DT, TMEM11, TMEM11-DT, TMEM114, TMEM116, TMEM117, TMEM119,
TMEM120A, TMEM120B, TMEM121, TMEM121B, TMEM123, TMEM123-DT, TMEM125, TMEM126A, TMEM126B, TMEM127, TMEM128, TMEM129, TMEM130, TMEM131, TMEM131L, TMEM132A, TMEM132B, TMEM132C, TMEM132D, TMEM132E, TMEM132E-DT, TMEM134, TMEM135, TMEM138, TMEM141,
TMEM143, TMEM144, TMEM145, TMEM147, TMEM147-AS1, TMEM14A, TMEM14B, TMEM14B-DT, TMEM14C, TMEM150A, TMEM150B, TMEM150C, TMEM151A, TMEM151B, TMEM154, TMEM158, TMEM161A, TMEM161B, TMEM161B-DT, TMEM163, TMEM164, TMEM165, TMEM167A, TMEM167B, TMEM167B-DT,
TMEM168, TMEM169, TMEM17, TMEM170A, TMEM170B, TMEM171, TMEM175, TMEM176A, TMEM176B, TMEM177, TMEM178A, TMEM178B, TMEM179, TMEM179B, TMEM18, TMEM18-DT, TMEM181, TMEM182, TMEM183A, TMEM184A, TMEM184B, TMEM184C, TMEM185A, TMEM185B, TMEM186,
TMEM187, TMEM191A, TMEM191B, TMEM192, TMEM198, TMEM198B, TMEM200A, TMEM200B, TMEM200C, TMEM201, TMEM203, TMEM204, TMEM205, TMEM208, TMEM209, TMEM210, TMEM214, TMEM215, TMEM216, TMEM217, TMEM218, TMEM219, TMEM220, TMEM220-AS1, TMEM221,
TMEM222, TMEM223, TMEM229A, TMEM229B, TMEM230, TMEM231, TMEM232, TMEM234, TMEM235, TMEM237, TMEM238, TMEM240, TMEM242, TMEM243, TMEM245, TMEM248, TMEM25, TMEM250, TMEM253, TMEM254, TMEM255B, TMEM256, TMEM258, TMEM259, TMEM26,
TMEM26-AS1, TMEM260, TMEM263, TMEM263-DT, TMEM266, TMEM267, TMEM268, TMEM271, TMEM272, TMEM273, TMEM275, TMEM30A-DT, TMEM33, TMEM35B, TMEM37, TMEM38A, TMEM38B, TMEM39A, TMEM39B, TMEM41A, TMEM41B, TMEM42, TMEM43, TMEM44, TMEM45A,
TMEM45B, TMEM47, TMEM50A, TMEM50B, TMEM51, TMEM51-AS1, TMEM52, TMEM53, TMEM54, TMEM59, TMEM59L, TMEM60, TMEM61, TMEM62, TMEM63A, TMEM63B, TMEM63C, TMEM64, TMEM65, TMEM67, TMEM68, TMEM69, TMEM70, TMEM72, TMEM72-AS1,
TMEM74, TMEM74B, TMEM79, TMEM80, TMEM87A, TMEM87B, TMEM8B, TMEM9, TMEM91, TMEM92, TMEM94, TMEM97, TMEM98, TMEM9B, TMF1, TMIE, TMLHE, TMOD1, TMOD2, TMPO, TMPO-AS1, TMPOP2, TMPPE, TMSB10, TMSB15A,
TMSB15B, TMSB4X, TMT1B, TMTC1, TMTC2, TMTC3, TMTC4, TMUB1, TMUB2, TMX1, TMX2, TMX2-CTNND1, TMX3, TMX4, TNC, TNFAIP1, TNFAIP2, TNFAIP3, TNFAIP8, TNFRSF10A, TNFRSF10A-DT, TNFRSF10B, TNFRSF10B-AS1, TNFRSF10C, TNFRSF10D,
TNFRSF11B, TNFRSF12A, TNFRSF13C, TNFRSF14, TNFRSF18, TNFRSF19, TNFRSF1A, TNFRSF1B, TNFRSF25, TNFRSF4, TNFRSF8, TNFSF11, TNFSF12, TNFSF12-TNFSF13, TNFSF13, TNFSF13B, TNFSF14, TNFSF8, TNFSF9, TNIK, TNIP1, TNIP2, TNK1, TNK2, TNKS,
TNKS2, TNKS2-DT, TNNC2, TNNI2, TNNI3, TNNT1, TNNT2, TNNT3, TNPO1, TNPO2, TNPO3, TNRC18, TNRC6A, TNRC6B, TNRC6C, TNS1, TNS2, TNS2-AS1, TNS3, TNS4, TNXB, TOB1, TOB1-AS1, TOB2, TOE1,
TOGARAM1, TOLLIP, TOLLIP-DT, TOM1, TOM1L1, TOM1L2, TOMM20L, TOMM22, TOMM34, TOMM40, TOMM40P4, TOMM5, TOMM6, TOMM7, TOMM70, TONSL, TOP1, TOP1MT, TOP2A, TOP2B, TOP3A, TOP3B, TOP6BL, TOPBP1, TOR1A,
TOR1AIP1, TOR1B, TOR3A, TOR4A, TOX, TOX-DT, TOX2, TOX3, TOX4, TP53, TP53AIP1, TP53BP1, TP53BP2, TP53I11, TP53I13, TP53I3, TP53INP1, TP53INP2, TP53TG1, TP53TG3GP, TP53TG5, TP73, TPBG, TPBGL, TPCN1,
TPCN2, TPD52, TPD52L1, TPD52L2, TPGS1, TPGS2, TPH2, TPI1, TPI1P2, TPM1, TPM2, TPM3, TPM3P9, TPM4, TPMT, TPP1, TPP2, TPPP, TPPP3, TPR, TPRA1, TPRG1L, TPRG1LP1, TPRKB, TPRN,
TPST1, TPST2, TPT1, TPTE2-AS1, TPTEP1, TPX2, TRA2A, TRA2B, TRABD, TRABD-AS1, TRABD2B, TRADD, TRAF1, TRAF2, TRAF3, TRAF3IP2, TRAF3IP2-AS1, TRAF3IP3, TRAF4, TRAF5, TRAF6, TRAF7, TRAIP, TRAJ53, TRAJ54,
TRAK1, TRAK2, TRAM1, TRAM1L1, TRAM2, TRAM2-AS1, TRANK1, TRAP1, TRAPPC1, TRAPPC10, TRAPPC11, TRAPPC12, TRAPPC13, TRAPPC14, TRAPPC2, TRAPPC2B, TRAPPC2L, TRAPPC3, TRAPPC4, TRAPPC5, TRAPPC6A, TRAPPC6B, TRAPPC8, TRAPPC9, TRAV22,
TRAV8-4, TRBJ2-3, TRBJ2-4, TRBJ2-5, TRBJ2-6, TRBJ2-7, TRCR1, TRD-AS1, TRDMT1, TRERF1, TREX1, TREX2, TRG-AS1, TRGV7, TRH, TRHDE, TRIAP1, TRIB1, TRIB2, TRIB3, TRIL, TRIM11, TRIM13, TRIM14, TRIM16,
TRIM16L, TRIM17, TRIM2, TRIM23, TRIM24, TRIM25, TRIM26, TRIM27, TRIM28, TRIM3, TRIM32, TRIM33, TRIM35, TRIM36, TRIM37, TRIM39, TRIM4, TRIM41, TRIM44, TRIM45, TRIM46, TRIM47, TRIM52, TRIM56, TRIM58,
TRIM59, TRIM59-IFT80, TRIM62, TRIM65, TRIM67, TRIM68, TRIM69, TRIM7, TRIM71, TRIM8, TRIM9, TRIO, TRIOBP, TRIP10, TRIP11, TRIP12, TRIP13, TRIP4, TRIP6, TRIQK, TRIR, TRIT1, TRMO, TRMT1, TRMT10A,
TRMT10B, TRMT10BP1, TRMT10C, TRMT11, TRMT112, TRMT13, TRMT1L, TRMT2A, TRMT2B, TRMT44, TRMT5, TRMT6, TRMT61A, TRMT61B, TRMT9B, TRMU, TRNAU1AP, TRNP1, TRNT1, TRO, TROAP, TRPC1, TRPC2, TRPC3, TRPC4,
TRPC4AP, TRPC5, TRPC6, TRPM2, TRPM3, TRPM4, TRPM6, TRPM7, TRPS1, TRPT1, TRPV2, TRPV3, TRPV4, TRPV6, TRRAP, TRUB1, TRUB2, TSACC, TSC1, TSC2, TSC22D1, TSC22D1-AS1, TSC22D2, TSC22D3, TSC22D4,
TSEN15, TSEN2, TSEN34, TSEN54, TSFM, TSG101, TSGA10, TSHR, TSHZ1, TSHZ2, TSHZ3, TSKU, TSKU-AS1, TSLIG1, TSLIG2, TSLIG3C, TSLP, TSN, TSNARE1, TSNAX, TSNAX-DISC1, TSNAX-DT, TSNAXIP1, TSPAN10, TSPAN11,
TSPAN12, TSPAN13, TSPAN14, TSPAN15, TSPAN17, TSPAN18, TSPAN19, TSPAN2, TSPAN3, TSPAN31, TSPAN33, TSPAN4, TSPAN5, TSPAN6, TSPAN7, TSPAN8, TSPAN9, TSPEAR, TSPEAR-AS1, TSPO, TSPOAP1, TSPOAP1-AS1, TSPY26P, TSPYL2, TSPYL5,
TSR1, TSR2, TSR3, TSSC4, TSSK3, TSSK6, TST, TSTD1, TSTD2, TSTD3, TTBK1, TTBK2, TTC12, TTC12-DT, TTC13, TTC14, TTC14-DT, TTC16, TTC17, TTC19, TTC21A, TTC21B, TTC22, TTC23, TTC23L,
TTC23L-AS1, TTC24, TTC27, TTC28, TTC28-AS1, TTC29, TTC3, TTC31, TTC32, TTC33, TTC34, TTC36-AS1, TTC38, TTC39A, TTC39B, TTC39C, TTC39C-AS1, TTC4, TTC41P, TTC5, TTC6, TTC7A, TTC7B, TTC8, TTC9,
TTC9-DT, TTC9B, TTC9C, TTF2, TTI1, TTI2, TTK, TTL, TTLL1, TTLL10, TTLL11, TTLL12, TTLL13, TTLL3, TTLL4, TTLL5, TTLL6, TTLL7, TTLL8, TTLL9, TTPA, TTPAL, TTTY14, TTYH1, TTYH2,
TTYH3, TUB, TUBA1A, TUBA1B, TUBA1C, TUBA3FP, TUBA4A, TUBA8, TUBB, TUBB2A, TUBB2B, TUBB3, TUBB4A, TUBB4B, TUBB6, TUBB7P, TUBB8, TUBB8P7, TUBD1, TUBG1, TUBG2, TUBGCP2, TUBGCP3, TUBGCP4, TUBGCP5,
TUBGCP6, TUFM, TUG1, TULP1, TULP3, TULP4, TUNAR, TUSC1, TUSC2, TUSC3, TUT1, TUT4, TUT7, TVP23A, TVP23B, TVP23C, TVP23C-CDRT4, TWF1, TWF2, TWF2-DT, TWIST1, TWIST2, TWNK, TWSG1, TWSG1-DT,
TXLNA, TXLNB, TXLNG, TXN, TXN2, TXNDC11, TXNDC12, TXNDC15, TXNDC16, TXNDC17, TXNDC5, TXNDC9, TXNL1, TXNL4A, TXNL4B, TXNRD1, TXNRD2, TXNRD3, TYK2, TYMP, TYMS, TYRO3, TYRP1, TYSND1, TYW1,
TYW2, TYW3, TYW5, TZMP1, U2AF1L4, U2AF2, U2SURP, U2SURP-AS1, U47924.2, U62317.1, UACA, UAP1, UAP1L1, UBA1, UBA2, UBA3, UBA5, UBA52, UBA6-DT, UBAC1, UBAC2, UBAC2-AS1, UBALD1, UBALD2, UBAP1,
UBAP2, UBAP2L, UBASH3A, UBASH3B, UBB, UBC, UBE2A, UBE2B, UBE2C, UBE2D2, UBE2D3, UBE2D4, UBE2DNL, UBE2E1, UBE2E2, UBE2E2-DT, UBE2E3, UBE2F, UBE2F-SCLY, UBE2G1, UBE2G2, UBE2H, UBE2I, UBE2J1, UBE2J2,
UBE2K, UBE2L5, UBE2L6, UBE2M, UBE2N, UBE2O, UBE2Q1, UBE2Q2, UBE2Q2P1, UBE2Q2P11, UBE2Q2P13, UBE2Q2P6, UBE2Q2P7, UBE2R2, UBE2S, UBE2T, UBE2V1, UBE2V2, UBE2W, UBE2Z, UBE3A, UBE3B, UBE3C, UBE3D, UBE4A,
UBE4B, UBFD1, UBIAD1, UBL4A, UBL5, UBL7, UBL7-DT, UBLCP1, UBN1, UBN2, UBOX5, UBOX5-AS1, UBP1, UBQLN1, UBQLN1-AS1, UBQLN2, UBQLN4, UBR1, UBR3, UBR4, UBR5, UBR7, UBTD1, UBTD2, UBTF,
UBXN1, UBXN10, UBXN11, UBXN2A, UBXN2B, UBXN4, UBXN7, UBXN8, UCHL1, UCHL1-DT, UCHL3, UCHL5, UCK1, UCKL1, UCP1, UCP2, UEVLD, UFD1, UFD1-AS1, UFL1, UFM1, UFSP1, UFSP2, UGCG, UGDH,
UGDH-AS1, UGGT1, UGGT2, UGP2, UGT1A5, UGT3A2, UGT8, UHMK1, UHRF1, UHRF2, UIMC1, ULBP1, ULBP2, ULBP3, ULK1, ULK2, ULK3, UMAD1, UMODL1, UMODL1-AS1, UMPS, UNC119, UNC119B, UNC13A, UNC13B,
UNC13D, UNC45A, UNC50, UNC5A, UNC5B, UNC5B-AS1, UNC5C, UNC5D, UNC79, UNC80, UNC93B1, UNG, UNK, UNKL, UNKL-AS1, UPB1, UPF1, UPF2, UPF3A, UPF3B, UPK2, UPK3A, UPP1, UPP2, UPRT,
UQCC1, UQCC2, UQCC3, UQCC4, UQCC5, UQCC6, UQCR10, UQCR11, UQCRC1, UQCRC2, UQCRFS1-DT, UQCRH, UQCRQ, URAHP, URB1, URB2, URGCP, URGCP-MRPS24, URI1, URM1, UROD, UROS, USB1, USE1, USF1,
USF2, USF3, USH1C, USH1G, USHBP1, USO1, USP1, USP10, USP11, USP12, USP13, USP14, USP15, USP16, USP18, USP19, USP2, USP2-AS1, USP20, USP21, USP22, USP24, USP25, USP27X, USP27X-DT,
USP28, USP29, USP3, USP3-AS1, USP30, USP31, USP32, USP33, USP34, USP34-DT, USP35, USP36, USP37, USP38, USP38-DT, USP39, USP4, USP40, USP42, USP43, USP44, USP45, USP46, USP46-DT, USP47,
USP48, USP49, USP5, USP51, USP53, USP54, USP6, USP6NL, USP6NL-AS1, USP7, USP7-AS1, USP7P1, USP8, USP9X, USPL1, UST, UTF1, UTP11, UTP14A, UTP15, UTP18, UTP20, UTP23, UTP25, UTP3,
UTP4, UTP6, UTRN, UTS2B, UVRAG, UVSSA, UXS1, UXT, VAC14, VAMP1, VAMP2, VAMP3, VAMP4, VAMP5, VAMP7, VAMP8, VANGL1, VANGL2, VAPA, VAPB, VARS1, VARS2, VASH1, VASH2, VASN,
VASP, VAT1, VAT1L, Vault-3, VAV1, VAV2, VAV3, VAX1, VAX2, VBP1, VCAN, VCF1, VCF2, VCL, VCP, VCPKMT, VDAC1, VDAC2, VDAC3, VDR, VEGFA, VEGFB, VEGFC, VENTX, VEPH1,
VEZF1, VEZT, VGF, VGLL2, VGLL3, VGLL4, VHL, VILL, VIM, VIM-AS1, VIPAS39, VIPR1, VIPR2, VIRMA, VIRMA-DT, VKORC1, VKORC1L1, VLDLR, VLDLR-AS1, VMA12, VMA21, VMA22, VMAC, VMP1, VNN2,
VOPP1, VPREB1, VPS11, VPS13A, VPS13A-AS1, VPS13B, VPS13B-DT, VPS13C, VPS13D, VPS16, VPS18, VPS25, VPS26A, VPS26B, VPS26C, VPS28, VPS29, VPS33A, VPS33B, VPS33B-DT, VPS35, VPS35L, VPS36, VPS37A, VPS37B,
VPS37C, VPS37D, VPS39, VPS45, VPS4A, VPS4B, VPS50, VPS51, VPS52, VPS53, VPS54, VPS72, VPS8, VPS9D1, VPS9D1-AS1, VRK1, VRK2, VRK3, VRTN, VSIG10, VSIG10L, VSIR, VSNL1, VSTM2A, VSTM2B,
VSTM2B-DT, VSTM2L, VSTM4, VSX1, VTA1, VTI1A, VTI1B, VTN, VTRNA1-1, VTRNA2-1, VWA1, VWA2, VWA3B, VWA5B2, VWA7, VWA8, VWA8-AS1, VWC2, VWCE, VWDE, WAC, WAPL, WAPL-DT, WARS1, WARS2,
WARS2-AS1, WAS, WASF1, WASF2, WASF3, WASH3P, WASHC2A, WASHC2C, WASHC2FP, WASHC4, WASHC5, WASL, WASL-DT, WBP1, WBP11, WBP2, WBP2NL, WBP4, WDCP, WDFY1, WDFY2, WDFY3, WDFY3-AS2, WDFY4, WDHD1,
WDPCP, WDR1, WDR11, WDR11-DT, WDR12, WDR13, WDR17, WDR18, WDR19, WDR20, WDR24, WDR25, WDR26, WDR27, WDR3, WDR31, WDR33, WDR35, WDR35-DT, WDR36, WDR37, WDR38, WDR4, WDR41, WDR43,
WDR44, WDR45, WDR45B, WDR46, WDR47, WDR48, WDR49, WDR5, WDR53, WDR54, WDR55, WDR59, WDR5B-DT, WDR6, WDR62, WDR7, WDR70, WDR72, WDR73, WDR74, WDR75, WDR76, WDR77, WDR81, WDR82,
WDR83, WDR83OS, WDR86, WDR86-AS1, WDR87, WDR87BP, WDR89, WDR90, WDR91, WDR93, WDR97, WDSUB1, WDTC1, WEE1, WEE2-AS1, WFDC1, WFDC2, WFDC3, WFIKKN1, WFIKKN2, WFS1, WHR1, WHRN, WHSC1L2P, WIF1,
WIPF1, WIPF2, WIPF3, WIPI1, WIPI2, WIZ, WLS, WNK1, WNK2, WNK3, WNK4, WNT1, WNT10A, WNT10B, WNT11, WNT2, WNT2B, WNT3, WNT3A, WNT4, WNT5A, WNT5A-AS1, WNT5B, WNT6, WNT7A,
WNT7B, WNT9A, WNT9B, WRAP53, WRAP73, WRN, WRNIP1, WSB1, WSB2, WSCD1, WSCD2, WT1, WT1-AS, WTAP, WTIP, WWC1, WWC2, WWC2-AS2, WWC3, WWOX, WWP1, WWP1-AS1, WWP2, WWTR1, WWTR1-AS1,
XAB2, XAF1, XBP1, XIAP, XIRP2, XK, XKR4, XKR5, XKR6, XKR7, XKR8, XKR9, XKRX, XNDC1N, XPA, XPC, XPNPEP1, XPNPEP3, XPO1, XPO4, XPO5, XPO6, XPO7, XPOT, XPOTP1,
XRCC1, XRCC2, XRCC3, XRCC4, XRCC5, XRCC6, XRN1, XRN2, XRRA1, XTBD1, XXYLT1, XXYLT1-AS1, XYLB, XYLT1, XYLT2, YAE1, YAE1-DT, YAF2, YAP1, YAP1-DT, YARS1, YARS2, YBEY, YBX1, YBX2,
YBX3, YDJC, YEATS2, YEATS4, YES1, YIF1A, YIF1B, YIPF1, YIPF2, YIPF3, YIPF4, YIPF5, YIPF6, YIPF7, YJU2, YJU2B, YKT6, YME1L1, YOD1, YPEL1, YPEL2, YPEL3, YPEL3-DT, YPEL4, YPEL5,
YRDC, YTHDC1, YTHDC2, YTHDF1, YTHDF2, YTHDF3, YWHAB, YWHAE, YWHAG, YWHAH, YWHAQ, YWHAQP5, YWHAZ, YY1, YY1AP1, Y_RNA, Z69720.1, Z82214.1, Z82244.2, Z93241.1, Z93930.2, Z94721.1, Z95114.4, Z97205.2, Z97653.1,
Z98752.4, Z98884.1, Z98885.3, Z99572.1, Z99774.1, Z99943.1, ZACN, ZAP70, ZAR1, ZAR1L, ZBBX, ZBED1, ZBED11, ZBED3, ZBED3-AS1, ZBED4, ZBED5, ZBED5-AS1, ZBED6, ZBED8, ZBED8L, ZBP1, ZBTB1, ZBTB10, ZBTB11-AS1,
ZBTB12, ZBTB14, ZBTB16, ZBTB17, ZBTB18, ZBTB2, ZBTB20, ZBTB20-AS4, ZBTB21, ZBTB22, ZBTB24, ZBTB25, ZBTB26, ZBTB3, ZBTB32, ZBTB33, ZBTB34, ZBTB35, ZBTB37, ZBTB38, ZBTB39, ZBTB4, ZBTB40, ZBTB41, ZBTB42,
ZBTB43, ZBTB44, ZBTB44-DT, ZBTB45, ZBTB46, ZBTB47, ZBTB48, ZBTB49, ZBTB5, ZBTB6, ZBTB7A, ZBTB7B, ZBTB7C, ZBTB8A, ZBTB8B, ZBTB9, ZC2HC1A, ZC2HC1C, ZC3H10, ZC3H11A, ZC3H12A, ZC3H12C, ZC3H12D, ZC3H13, ZC3H14,
ZC3H15, ZC3H18, ZC3H3, ZC3H4, ZC3H6, ZC3H7A, ZC3H7B, ZC3H8, ZC3HAV1, ZC3HAV1L, ZC3HC1, ZC4H2, ZCCHC12, ZCCHC14, ZCCHC17, ZCCHC18, ZCCHC2, ZCCHC24, ZCCHC4, ZCCHC7, ZCCHC8, ZCCHC9, ZCRB1, ZCWPW1, ZCWPW2,
ZDBF2, ZDHHC1, ZDHHC11, ZDHHC12, ZDHHC13, ZDHHC14, ZDHHC15, ZDHHC16, ZDHHC17, ZDHHC18, ZDHHC2, ZDHHC20, ZDHHC20P1, ZDHHC21, ZDHHC22, ZDHHC23, ZDHHC24, ZDHHC3, ZDHHC4, ZDHHC5, ZDHHC6, ZDHHC7, ZDHHC8, ZDHHC8BP, ZDHHC9,
ZEB1, ZEB1-AS1, ZEB2, ZEB2-AS1, ZER1, ZFAND1, ZFAND2A, ZFAND2A-DT, ZFAND2B, ZFAND3, ZFAND3-DT, ZFAND4, ZFAND5, ZFAND6, ZFAS1, ZFAT, ZFC3H1, ZFHX2, ZFHX3, ZFHX3-AS1, ZFHX4, ZFP1, ZFP14, ZFP2, ZFP28,
ZFP28-DT, ZFP3, ZFP3-DT, ZFP30, ZFP36, ZFP36L1, ZFP36L2, ZFP37, ZFP41, ZFP57, ZFP62, ZFP64, ZFP69, ZFP69B, ZFP82, ZFP90, ZFP91, ZFPL1, ZFPM1, ZFPM1-AS1, ZFPM2, ZFR, ZFR2, ZFTA, ZFTRAF1,
ZFX, ZFX-AS1, ZFY, ZFYVE1, ZFYVE16, ZFYVE19, ZFYVE21, ZFYVE26, ZFYVE27, ZFYVE28, ZFYVE9, ZG16B, ZGPAT, ZGRF1, ZHX1, ZHX1-C8orf76, ZHX2, ZHX3, ZIC1, ZIC2, ZIC3, ZIC4, ZIC5, ZIK1, ZIM2-AS1,
ZKSCAN1, ZKSCAN2, ZKSCAN2-DT, ZKSCAN4, ZKSCAN5, ZKSCAN7, ZKSCAN7P1, ZKSCAN8, ZMAT1, ZMAT3, ZMAT4, ZMAT5, ZMIZ1, ZMIZ1-AS1, ZMIZ2, ZMPSTE24, ZMYM1, ZMYM2, ZMYM3, ZMYM4, ZMYM5, ZMYM6, ZMYND10, ZMYND11, ZMYND12,
ZMYND15, ZMYND19, ZMYND8, ZNF10, ZNF100, ZNF101, ZNF106, ZNF107, ZNF112, ZNF114, ZNF12, ZNF121, ZNF124, ZNF132, ZNF133, ZNF134, ZNF135, ZNF136, ZNF138, ZNF140, ZNF141, ZNF142, ZNF143, ZNF143-AS1, ZNF146,
ZNF148, ZNF154, ZNF16, ZNF160, ZNF165, ZNF17, ZNF174, ZNF177, ZNF18, ZNF180, ZNF181, ZNF182, ZNF184, ZNF185, ZNF189, ZNF19, ZNF195, ZNF2, ZNF200, ZNF202, ZNF205, ZNF207, ZNF211, ZNF212, ZNF213,
ZNF213-AS1, ZNF214, ZNF215, ZNF217, ZNF219, ZNF22-AS1, ZNF224, ZNF225-AS1, ZNF227, ZNF229, ZNF23, ZNF230, ZNF230-DT, ZNF232, ZNF232-AS1, ZNF233, ZNF234, ZNF236, ZNF236-DT, ZNF239, ZNF24, ZNF248, ZNF25, ZNF25-DT, ZNF250,
ZNF251, ZNF252P, ZNF252P-AS1, ZNF253, ZNF254, ZNF256, ZNF26, ZNF260, ZNF263, ZNF264, ZNF266, ZNF267, ZNF268, ZNF271P, ZNF273, ZNF274, ZNF276, ZNF277, ZNF28, ZNF280B, ZNF280C, ZNF280D, ZNF281, ZNF282, ZNF283,
ZNF285, ZNF286A, ZNF286B, ZNF287, ZNF292, ZNF295-AS1, ZNF3, ZNF30, ZNF300, ZNF302, ZNF304, ZNF311, ZNF316, ZNF317, ZNF318, ZNF319, ZNF32, ZNF320, ZNF321P, ZNF322, ZNF324, ZNF324B, ZNF326, ZNF329, ZNF331,
ZNF333, ZNF334, ZNF337-AS1, ZNF33A, ZNF33B, ZNF34, ZNF341, ZNF341-AS1, ZNF343, ZNF345, ZNF346, ZNF347, ZNF35, ZNF354A, ZNF354B, ZNF358, ZNF362, ZNF365, ZNF367, ZNF37A, ZNF37BP, ZNF382, ZNF383, ZNF384, ZNF385A,
ZNF385B, ZNF385C, ZNF385D, ZNF391, ZNF394, ZNF395, ZNF396, ZNF397, ZNF398, ZNF407, ZNF407-AS1, ZNF408, ZNF41, ZNF410, ZNF414, ZNF415, ZNF416, ZNF417, ZNF418, ZNF419, ZNF420, ZNF423, ZNF425, ZNF426, ZNF426-DT,
ZNF428, ZNF429, ZNF43, ZNF432, ZNF433, ZNF433-AS1, ZNF436, ZNF436-AS1, ZNF438, ZNF439, ZNF44, ZNF440, ZNF442, ZNF443, ZNF444, ZNF445, ZNF446, ZNF449, ZNF45, ZNF451, ZNF454, ZNF460, ZNF460-AS1, ZNF461, ZNF462,
ZNF467, ZNF468, ZNF469, ZNF470, ZNF470-DT, ZNF471, ZNF473, ZNF48, ZNF480, ZNF483, ZNF484, ZNF487, ZNF488, ZNF490, ZNF491, ZNF492, ZNF493, ZNF496, ZNF497, ZNF500, ZNF501, ZNF502, ZNF503, ZNF503-AS2, ZNF506,
ZNF507, ZNF510, ZNF511, ZNF511-PRAP1, ZNF512, ZNF512B, ZNF513, ZNF514, ZNF516, ZNF516-AS1, ZNF516-DT, ZNF517, ZNF518A, ZNF518B, ZNF521, ZNF524, ZNF525, ZNF526, ZNF527, ZNF528, ZNF528-AS1, ZNF529, ZNF529-AS1, ZNF530, ZNF532,
ZNF536, ZNF540, ZNF541, ZNF542P, ZNF543, ZNF544, ZNF546, ZNF547, ZNF548, ZNF549, ZNF550, ZNF551, ZNF555, ZNF557, ZNF558, ZNF559, ZNF559-ZNF177, ZNF561, ZNF561-AS1, ZNF562, ZNF563, ZNF564, ZNF565, ZNF566, ZNF566-AS1,
ZNF567, ZNF568, ZNF569, ZNF56P, ZNF57, ZNF570, ZNF571, ZNF571-AS1, ZNF573, ZNF574, ZNF575, ZNF576, ZNF577, ZNF578, ZNF579, ZNF580, ZNF581, ZNF582, ZNF582-DT, ZNF583, ZNF584, ZNF585B, ZNF586, ZNF587B, ZNF589,
ZNF592, ZNF593, ZNF593OS, ZNF594, ZNF594-DT, ZNF596, ZNF598, ZNF599, ZNF600, ZNF605, ZNF606, ZNF606-AS1, ZNF607, ZNF608, ZNF609, ZNF610, ZNF611, ZNF613, ZNF614, ZNF615, ZNF616, ZNF618, ZNF619, ZNF620, ZNF621,
ZNF622, ZNF623, ZNF624, ZNF625, ZNF627, ZNF628, ZNF629, ZNF630, ZNF638, ZNF639, ZNF641, ZNF644, ZNF646, ZNF649, ZNF649-AS1, ZNF652, ZNF652-AS1, ZNF653, ZNF654, ZNF655, ZNF658, ZNF66, ZNF660, ZNF662, ZNF664,
ZNF667, ZNF667-AS1, ZNF668, ZNF669, ZNF671, ZNF672, ZNF674, ZNF674-AS1, ZNF675, ZNF677, ZNF680, ZNF681, ZNF682, ZNF684, ZNF687, ZNF687-AS1, ZNF688, ZNF689, ZNF69, ZNF691, ZNF691-DT, ZNF692, ZNF692-DT, ZNF695, ZNF696,
ZNF697, ZNF699, ZNF7, ZNF70, ZNF700, ZNF701, ZNF702P, ZNF703, ZNF704, ZNF706, ZNF708, ZNF709, ZNF71, ZNF710, ZNF711, ZNF713, ZNF714, ZNF717, ZNF721, ZNF724, ZNF730, ZNF732, ZNF736, ZNF738, ZNF74,
ZNF740, ZNF746, ZNF747, ZNF747-DT, ZNF749, ZNF750, ZNF75A, ZNF75D, ZNF76, ZNF761, ZNF763, ZNF764, ZNF765, ZNF767P, ZNF768, ZNF77, ZNF770, ZNF771, ZNF773, ZNF774, ZNF775, ZNF778, ZNF778-DT, ZNF780A, ZNF781,
ZNF782, ZNF783, ZNF784, ZNF785, ZNF786, ZNF787, ZNF789, ZNF79, ZNF790, ZNF790-AS1, ZNF791, ZNF792, ZNF793, ZNF793-AS1, ZNF799, ZNF8, ZNF8-DT, ZNF8-ERVK3-1, ZNF800, ZNF804A, ZNF804B, ZNF805, ZNF808, ZNF81, ZNF813,
ZNF814, ZNF816, ZNF816-ZNF321P, ZNF818P, ZNF821, ZNF826P, ZNF827, ZNF829, ZNF83, ZNF830, ZNF833P, ZNF836, ZNF839, ZNF84, ZNF84-DT, ZNF841, ZNF843, ZNF844, ZNF845, ZNF85, ZNF850, ZNF850-DT, ZNF852, ZNF853, ZNF860,
ZNF862, ZNF865, ZNF875, ZNF878, ZNF879, ZNF880, ZNF888, ZNF890P, ZNF891, ZNF892, ZNF91, ZNF92, ZNFX1, ZNG1A, ZNG1E, ZNHIT1, ZNHIT2, ZNHIT3, ZNHIT6, ZNRD2, ZNRF1, ZNRF2, ZNRF3, ZNRF3-AS1, ZPBP,
ZPBP2, ZPLD2P, ZPR1, ZRANB3, ZRSR2, ZSCAN1, ZSCAN10, ZSCAN12, ZSCAN16, ZSCAN16-AS1, ZSCAN18, ZSCAN2, ZSCAN20, ZSCAN21, ZSCAN23, ZSCAN25, ZSCAN26, ZSCAN29, ZSCAN30, ZSCAN31, ZSCAN32, ZSCAN5A, ZSCAN5A-AS1, ZSCAN9, ZSWIM2,
ZSWIM3, ZSWIM4, ZSWIM5, ZSWIM6, ZSWIM7, ZSWIM8, ZSWIM9, ZW10, ZWILCH, ZWINT, ZXDC, ZYG11A, ZYG11B, ZYX, ZZEF1, ZZZ3

Factor: KDM2B (lysine demethylase 2B)
